GO term: septin complex
Species: Bos taurus
Database: Gene Ontology annotations
Description: A protein complex containing septins. Typically, these complexes contain multiple septins and are oligomeric.
Identifier: GO:0031105
Parent terms: is a protein-containing complex; part of cell cortex; part of septin cytoskeleton
Aspect: cellular component
Evidence codes: IBA biological aspect of ancestor; IEA electronic annotation; ISS sequence or structural similarity

Genes annotated directly (5):
- SEPTIN4 (septin 4): part of, IBA; IEA
- SEPTIN12 (septin 12): part of, ISS; IBA; IEA
- SEPTIN7 (septin 7): part of, IEA; ISS; IBA
- SEPTIN9 (septin 9): part of, IEA
- SEPTIN14 (septin 14): part of, IEA; IBA

Genes annotated directly: part of, ISS; IBA (4):
SEPTIN3 SEPTIN6 SEPTIN5 SEPTIN11

Genes annotated directly: part of, IBA (4):
SEPTIN10, SEPTIN8, SEPTIN1, SEPTIN2
